Organism: Homo sapiens
Source: Harmonizome dataset GO Biological Process Annotations 2025
Set type: biological process
Association: gene-biological process associations from curated gene annotations
Measurement: association by literature curation

Genes (18):
- CES1 (carboxylesterase 1)
- CYP7A1 (cytochrome P450 family 7 subfamily A member 1)
- DYNAP (dynactin associated protein)
- GPLD1 (glycosylphosphatidylinositol specific phospholipase D1)
- GPR155 (G protein-coupled receptor 155)
- GRAMD1A (GRAM domain containing 1A)
- GRAMD1B (GRAM domain containing 1B)
- GRAMD1C (GRAM domain containing 1C)
- INSIG1 (insulin induced gene 1)
- INSIG2 (insulin induced gene 2)
- LRP6 (LDL receptor related protein 6)
- MLC1 (modulator of VRAC current 1)
- NFE2L1 (NFE2 like bZIP transcription factor 1)
- OSBPL7 (oxysterol binding protein like 7)
- PTCH1 (patched 1)
- RORA (RAR related orphan receptor A)
- RORC (RAR related orphan receptor C)
- SMOX (spermine oxidase)

Gene set: cellular response to sterol
Any process that results in a change in state or activity of a cell (in terms of movement, secretion, enzyme production, gene expression, etc.) as a result of a sterol stimulus. (Gene Ontology, GO_0036315)
Link: http://amigo.geneontology.org/amigo/term/GO:0036315
